Disease: diverticulitis
Species: Rattus norvegicus
Database: Rat Genome Database disease ontology annotations
Description: An intestinal disease characterized by the formation and inflammation of diverticula within the bowel wall.
Identifier: DOID:7475
Synonyms: diverticulitides
Parent terms: is a gastroenteritis; is a intestinal disease; is a Intraabdominal Infections
Child terms with annotated genes: diverticulitis of colon (2)
Evidence codes: ISO sequence orthology

Genes annotated directly (2):
- Nalf1 (NALCN channel auxiliary factor 1): ISO from CTD PMID:28585551
- Slc6a4 (solute carrier family 6 member 4): ISO PMID:18491196

Further genes annotated to more specific terms (2):
Cd163, Cd68
